Gene set: scn8a
Organism: Homo sapiens
Source: Harmonizome dataset GeneRIF Biological Term Annotations
Set type: biological term
Association: gene-biological term associations from literature-supported statements describing functions of genes
Measurement: association by literature curation
sodium channel, voltage gated, type VIII alpha subunit. This gene encodes a member of the sodium channel alpha subunit gene family. The encoded protein forms the ion pore region of the voltage-gated sodium channel. This protein is essential for the rapid membrane depolarization that occurs during the formation of the action potential in excitable neurons. Mutations in this gene are associated with mental retardation, pancerebellar atrophy and ataxia. Alternate splicing results in multiple transcript variants.[provided by RefSeq, May 2010] (NCBI Entrez Gene Database, 6334)

Genes (2):
- SCN8A (sodium voltage-gated channel alpha subunit 8)
- SCN1A (sodium voltage-gated channel alpha subunit 1)
